protein sumoylation
Dictyostelium discoideum, Gene Ontology annotations

The process in which a SUMO protein (small ubiquitin-related modifier) is conjugated to a target protein via an isopeptide bond between the carboxy-terminus of SUMO with an epsilon-amino group of a lysine residue of the target protein.

Identifier: GO:0016925
Synonyms: protein sumolation; small ubiquitin-related protein 1 conjugation; SUMO-protein conjugation; sumoylation
Parent terms: is a peptidyl-lysine modification; is a protein modification by small protein conjugation
Aspect: biological process
Evidence codes: IBA biological aspect of ancestor; IEA electronic annotation; ISS sequence or structural similarity

Genes annotated directly (4):
- DDB_G0289341 (hypothetical protein): involved in, IBA; IEA
- sae1 (sumo-activating enzyme subunit 1): acts upstream of or within, ISS | involved in, IBA; IEA
- uba2 (sumo-activating enzyme subunit 2): acts upstream of or within, ISS | involved in, IEA; IBA
- ubc9 (hypothetical protein): involved in, IBA; IEA

Genes annotated directly: involved in, IBA (5):
- DDB_G0267886 (hypothetical protein)
- DDB_G0274743 (MIZ-type zinc finger-containing protein)
- DDB_G0280603 (hypothetical protein)
- DDB_G0282161 (ubiquitin-like protein)
- DDB_G0287153 (hypothetical protein)
